Organism: Homo sapiens
Source: Harmonizome dataset COMPARTMENTS Text-mining Protein Localization Evidence Scores
Set type: cellular component
Association: protein-cellular component associations from automated text-mining of biomedical literature
Measurement: association by text-mining

Genes (1639):
BAX CASP3 CASP9 DNAH8 ANXA5 BCL2L1 CASP8 SOD2 AIFM1 CAT PARP1 TP53 UCP2 STAR DECR1 BCL2 EMD VDAC1 DIABLO HK1 EMP2 AKT1 VIM TOMM40 SEC61A1
LAMP1 ARF1 ADSS2 MGAM HPRT1 TIMM23 VPS4A TOMM20 NT5E UCP1 ENDOG CS GPX1 LAMP2 GPX4 INS SLC25A17 TNFSF10 GPX5 MFN2 XIAP ACP3 TSPO IMPDH1 UCP3
HSPA4 CHMP4A LBR CYB5A TSG101 ATP4A ATP12A PPIF MAOB BCL2L11 NDUFA1 PEX14 LMNA CHMP4B CTSD JUN DNM1L MDH2 MDH1 FASLG PLA2G1B ATP11A APAF1 ALB MFN1
DNTT VDAC2 GOLPH3 NSF PNP MAPK8 HLA-B CDKN2A TIMM44 MAOA GP2 CTSB HK2 CANX TNF CALM2 IMMT UQCRFS1 CALM3 CALM1 MYO1G OPA1 CHMP6 LEMD3 ADK
MTOR PHB1 PPA1 ATIC SAMM50 CTSS BECN1 PEX3 FADD AKAP13 CYP2E1 DDIT3 SLC25A27 ATP5PO BIRC5 DHFR CHMP3 ABCD1 SDHC GUSB ALPP IMPDH2 ALPG ALPL OGDH
GSR PEX16 TIMM22 GOT2 PEX19 GSTA4 GSTA1 VPS28 CD4 GSTA2 GSTA3 SDHD ACO2 ARHGAP45 G6PC1 HMOX1 IDH2 EEA1 APRT CISD1 TFAM CASP2 COPE SDHB PPARG
VDAC3 GLS2 TIMM17A CARD17P TAFAZZIN GOT1 LMNB1 ABCD3 TIMM50 DERL1 TF HSP90AA1 VPS36 GLS ADA CALR ACR HTRA2 MAVS GLB1 HAS1 POMC SUN1 DHODH ERN1
GMPR2 ARF3 DNAJC19 NLRX1 PYGM HLA-A AFG3L2 PYGB RPN1 PYGL FECH CASP6 AMPD3 SEC62 DBI CHMP2A FTH1 PPAT SRC GET3 BANF1 SURF1 NT5C2 TFRC EGFR
COX4I1 ATG5 CHMP2B SEC13 CHMP5 SYP VPS25 COQ2 GAPDH MFF RAB1B ABCD2 SYVN1 FTL SAR1A CSN1S1 COPB2 TAPBP SYNE1 VCP SEC63 NDUFA5 MTCH2 HGS TOMM7
EIF2AK3 ALOX5 ADSL PISD VTA1 PRKN HSPD1 CCNB1 ATF6 NOS3 PKM RAB3A CCND1 GMPS ACP2 OSBP SIRT1 CYP2B6 PKLR BNIP3 PHB2 HSPA8 HSD3B1 FDX1 VPS4B
TIMM10 PFKM AMPD1 SDHA DBH CDKN1A BID ANXA7 SRPRA CYTH1 RAP2B PRDX5 NNT MAP4 RAB1A CASP7 M6PR PAM16 FCF1 TXN PIK3C3 CHMP1A TOMM5 MAP2 CPT2
RYR1 ITPR1 CD63 VAMP2 POR SPAM1 MAPT CERT1 NQO1 BCAP31 FXN ELANE PARL TIMM8A ITPR3 CRAT INSIG1 CRYZ IMPA1 KRAS PTGS2 HTT SCARB2 DDOST SLC17A5
NAPA ACHE SPG7 ERVW-1 PPOX CDK2 ESR1 SUMF2 AMFR PLN CDSN GSTM2 TGOLN2 PINK1 INSR BIRC2 GCG TIMM9 XBP1 NDUFA13 ATP6V0A1 HMGCR HRAS BAD PTEN
PLEK GOLGA4 DPAGT1 NME4 SLC25A20 VAPA STAT3 NPLOC4 RIGI SPPL2C WIPI1 RHBDL1 CLN3 SLC18A2 GK SEC24B PEX26 IMMP2L CDC25C KRT38 TIMM13 HM13 G6PD COQ9 SCP2
SLC35A2 RAB8A GZMB PGRMC1 NPC1 INSIG2 SCO2 ENTPD4 GRIP1 KMO RPN2 CDK1 TNFRSF10B CPT1A SNF8 HIF1A IGF1 SLC11A2 SEC11A SLC25A6 SRP54 NRF1 CD46 MGAT4C CAST
GDAP1 CDC42 TNFRSF1A ITPA PLSCR3 HLA-C PC CFTR ETFDH CTNS IRS1 PDSS2 NOX4 CDK4 NGF ANXA4 CASP10 PEX1 LMAN1 YME1L1 CASQ1 VAMP3 PEX11B ABCB6 PEX6
IGF2R CTSL UQCRB GOLIM4 RAB3D SLC25A10 SLC7A11 PRF1 HAX1 UGT1A7 CREB1 TOB1 SYNJ2BP SEL1L HCCS UGT1A10 UGT1A4 UGT1A8 UGT1A5 IDH1 CASQ2 GAB2 GFER LETM1 UGT1A9
GCLC COX5A PPARA CHMP4C MAP1LC3B AMPD2 VPS37A IL3 DNM1 BCS1L GOLGA3 PRNP ARFGAP2 UGT1A1 VPS37C HSP90B1 DENR UGT1A3 ARF4 CYB5B SLC25A31 HDAC9 H2AX NPR1 AQP8
PSEN1 TRIP11 P4HB A1BG STIM1 MPO GUCY2C ATG3 RHO PEX5 GPD2 APP MICU1 RNASEH2A NDUFS4 SYT1 LPO LYZ ARF6 SCO1 ROMO1 SNAP91 SCAP ITGA2 CHCHD4
BRAP PRKD1 COX10 UQCRC2 ANXA2 VCL TKFC DNAJB1 LMNB2 UGP2 ATG7 SMPD1 TYR CHCHD3 ABCC8 KNG1 LAP3 HGSNAT B2M RABEP1 OMA1 GORASP2 MAPK14 IPO7 RAC3
IL6 VTI1B NME2 BDH1 USE1 RAC1 ARFIP2 MAPK3 CYP11A1 VCPIP1 CASP4 TH AK1 STC1 NEDD4 APOL1 ATG12 APOB UBE2H SLC11A1 ABCB10 RAC2 SCFD1 SUOX UQCRQ
NME3 IPO13 MB SLC25A14 B4GALNT1 USO1 SNAP23 FOXM1 PLA2G6 F2 ERBB2 ANK1 STAM ADCY2 PIGT TGFB1 UBE2G1 STOML2 SQSTM1 IRS2 FURIN NFE2L2 ADM COX17 BIRC3
GABARAP STX6 PEX2 TMEM70 MPV17 AACS BCHE GJA1 UQCR10 MPV17L MGST1 RAB27A PGAM5 LRRK2 PI3 BNIP3L TAMALIN IMMP1L PCK2 ARF5 IL1B PPIG TYMS SYN1 MRS2
NAPG SIM1 LDHA AP1M2 ABCB1 UBE2G2 BMF GRB2 IL2 LCLAT1 CKMT1B NDUFS7 DAD1 CYB5R3 SPCS3 DDX21 TRAM1 STX4 PTPN11 C19orf12 ATF4 COX11 ZHX2 VPS39 XDH
GNPAT SLC25A3 STT3A AHRR NECTIN1 PCK1 TMEM192 B3GAT2 SLC8A1 AP2M1 ALG14 SNX1 PEX13 DCTN1 KIF5B NDUFS8 TTC19 LEP BBC3 PRSS3 ARFIP1 TAP1 ANXA6 KTN1 HSPA5
VPS29 PPARGC1A NOTCH1 MGAT5 SMPD2 NFKBIA PGS1 SLC25A37 NDUFS3 SLC8B1 MARCHF5 PTPA NOS2 GMPR AKR1B1 OTC VPS16 FN1 HSPA9 ATP5IF1 STX5 EPS15 MMD LCK PCNA
SCD NR3C1 SLC2A1 VPS35 VKORC1 PARK7 ATL1 PEX10 SELENOS BDH2 SLC29A2 LDLR CAV1 ARFGAP3 SOS1 NUP153 GPAA1 TNFRSF10A STAMBP TM7SF2 MCOLN1 GSK3B GBA1 KLRC3 GCK
ANXA1 MSH6 COQ3 CKM SLC25A23 PRDX3 ASPH ICAM1 EDNRB KCNJ11 BDNF KDELR1 ACRV1 KCNMA1 NUP107 YKT6 AP2B1 UGCG ERP29 CYP11B2 COQ4 ATG4B SPCS1 VMP1 ST6GAL1
VPS37B ATAD3A PRODH LDB3 PLD1 ATG16L1 SLC25A4 GDA ENGASE ABCG2 IRAG2 MOCS2 SDHAF1 SVIP ENTPD5 SYNE3 COX5B SYCN IRF3 SIRT3 NDUFB6 SLC29A1 ARFRP1 MBTPS1 HSD11B1
UBAP1 CDK6 ABCB8 GART GOLGA5 AMPH RAB6A TOMM22 GIMAP5 ICMT DHX9 TRAC NT5C1A SDF4 STX18 SERPINA4 NRM APOE SCARB1 VAMP1 CHKB HMGA2 PLIN3 ARFGAP1 DNAJB12
SREBF2 VAMP8 FOS ABCB9 GPAM CD36 ALK TXN2 B3GALT4 CKMT2 RB1 IRGM XPNPEP1 COPA ODC1 FIS1 CHPF FES CHGA CDH1 LOX FBP1 ORAI1 RRAGC ERLIN2
CBS FKBP8 ACTG1 CD34 SLC25A19 RANBP2 SCG3 IGF1R TMBIM6 GYPE OPA3 ABCA3 NR3C2 LCP2 PLEKHF1 ULK1 ACTB GGT1 IGKV1-17 KRT37 LTC4S SREBF1 CABIN1 P4HTM RILP
SSR2 DPM1 NDUFS1 CPE RHOD RAB2A ZFYVE1 OAT PTGS1 SELP ALDH2 ABCC3 DNAJC6 SELENOK VEGFA GNRH1 MTTP LALBA MDM2 CAPN7 TYRP1 DDHD1 UQCRC1 LAMTOR4 AQP1
DCK STX17 TFEB ATP1B4 CHDH CEL SEC24C PRL PTS SLC35A3 PROS1 SYNPR BOC NDUFS2 COX6C ACADVL PHF20 OSTC CLEC10A COPB1 DNAJB14 CLEC3A SCAMP1 LHFPL5 NDUFS6
HPD HSPA1A COQ7 NDUFAB1 TMEM126A NPC2 SERPINE2 BACE1 PACS2 CBL DUOX2 HSPA1B CD164 CSF2 NUP35 FLAD1 G6PC3 DNM2 GAB3 PRELID1 PSEN2 PRDX6 PAPSS1 GZMK GPX3
NPTX2 ERBIN COL18A1 GGT2P RHOT1 DPM3 POLG ATP2C1 ZMPSTE24 CLEC2B RNF5 CKAP4 KRT36 ITGAM GBF1 GYPC KCNJ8 EIF4EBP1 STON2 SCAMP3 CD40 A4GALT NEDD4L RNF139 PLA2G4A
CKMT1A NPS CYP1A1 CELSR3 CCK STX1A DMD FIG4 GLUL SLC25A24 STXBP1 RAPGEF1 PIGL APPL1 CISD2 SFXN3 EFNA5 ARV1 NDUFA9 MARCHF6 HOOK3 NDUFAF2 NDUFV2 KAT5 HADH
GLRX2 GADD45A FASN FGF2 ELOVL1 CKB PITPNB PGR ACBD3 HSPB8 DOLK RNF123 GSN SLC25A1 LIPE B4GALT6 LMBRD1 NCAM1 STX7 MLPH CALCOCO2 TGM2 HRK STX2 SPAST
CORO7 OSBPL3 GGA1 JAK2 SLC33A1 AKAP1 KCNA5 SRRM2 ALDH3A2 NOX1 RPH3A SLC35A1 STPG1 CD38 NDUFV1 AHCY PNPLA2 MYC TAT HEXD VPS45 ACE BCL2L2 TAP2 MTX1
TICAM1 CDKN1B ASAP1 ATP8A1 MITD1 DNAJC5 ST6GAL2 GET1 SLC25A41 SLC25A22 MXD3 SGMS1 CA2 PGLS ADGRL1 RAB5A FUT3 DDT RAB10 BOLA3 TUBA1A LYST LDHAL6A FAF2 VPS8
CIB1 USH2A COX15 AKAP8L SNX2 CREB3L4 SIDT2 ACLY TPT1 SRP9P1 SRP9 IGF2 AUH TST VPS18 HLA-DRB1 SYT2 MT1A ACKR1 PIK3C2A IFNA1 CYC1 CEP55 CPS1 CTSC
ASAH1 PLIN2 RTN4 H6PD XPO1 GCLM DUSP18 CYP2D6 REEP1 CERS1 SLC25A11 NRAS CGB5 CGB7 KRTCAP2 PXMP4 KCNK9 MCU STAT1 BSCL2 CHMP7 ADORA3 ANKLE1 MMP9 SKAP2
ATP2A2 EDEM1 FYN MTX2 COXFA4 CREB3L3 HADHA CPT1C CAPN2 TRPV1 UBE2S APOOL ESR2 TUSC3 SLC25A25 TOR1AIP1 CGB3 MYO5A VPS33A COA8 CGB8 ABL1 WHAMM SLC25A47 FDXR
FKBP2 FGF1 CYP51A1 DAO SEC24D DUOX1 RPS6KB1 ASS1 MIXL1 CFLAR FRS2 SPACA1 GGA3 PAH AVP ACOT12 CP SFXN1 RAF1 EFS MOCOS TBC1D14 TPM3 VIPAS39 TMEM18
LAMTOR2 MT-ATP8 TNFSF13B NUP155 HAND2 GSTM1 CD59 PPIA NFU1 SHC3 AKT2 TRDN CD79A MAEA EVPL RGPD3 CIDEC RNF13 RAB15 TOP1 NDUFA8 PGM2L1 FGF21 COMT LYRM7
IGF2BP2 GLMP RCAN1 GCNT1 TSPAN16 S100A10 MARCHF7 SERINC1 UGT2B17 HLA-E CD19 TOM1 ACAT1 FH BCL2L10 NBR1 RBKS CD44 NUTF2 H3-3B H3-3A SIGMAR1 MVP TMEM132D UGT2B7
PKD2 LMO7 TBCE CYP2D7 CD248 TXNRD1 EDN1 VPS33B SIL1 LHCGR OGT ALG1 WEE1 ATM SERINC2 CYP17A1 ATP2A1 ESRRA LPIN1 SLC25A42 ARSA AARS2 DNAJC15 COTL1 VPS41
AP3B2 ISYNA1 H3-7 ENTPD1 TPI1 COX18 MYO5B KEAP1 FSHR PRSS50 CDIPT AK2 AFDN AGAP1 SNPH ENTPD2 SMUG1 MAN1C1 PNLIP MT2A HERPUD1 DGUOK NUP93 PLS3 PFKFB3
NEU2 STAM2 GOLGA2 CFD PLEKHF2 IFI27 SLC23A1 RAB32 DNASE1 MIPEP STX3 TYRO3 CERS6 GPR162 DNAH9 MAP3K5 STARD3 DAP SLC25A21 RAB28 SRI DENND1A NLRP3 WASHC1 CACNA1S
PTPN23 TFAP2A ADO NPPA IRS4 SDHAF2 PITPNM1 DYM CNR1 HSF1 GDF15 PGK1 AK3 AGTR1 PPT1 CLCN3 EZR PITPNA ATAD3C MBP GPI C1QBP VCAM1 MAP2K4 SLC25A40
ALG13 VPS11 PTPRD ETFA BAK1 CHAT ARHGAP6 ATP5PB SLC25A33 CEPT1 FKBP9 SLC16A3 CPB1 VAMP7 SIGLEC8 MFSD8 BAG1 PEX12 USP30 RGMB WWP1 PDK2 VRK2 SST HAND1
SELE CD55 LYRM1 GCNT4 GLIPR2 REEP5 CTPS1 HIGD1A PMEL CDA TP53AIP1 MAN2A1 TPR ATP5MC3 CPLX2 PTPN12 P2RX7 DCAF12 APOA1 COX20 IGLV2-8 PLA2G5 SYT3 OSBPL8 HBA2
RAB35 NDFIP1 SPHK2 TOR1A YWHAE MSRA PCLAF CHEK1 GLA CNOT2 SNAP25 FKBP6 ITK VARS1 TMEM109 CORT UMOD FKBP7 ESX1 FKBP3 LTF ARHGAP23 A2M ARHGAP20 ARHGAP25
ARHGAP12 ARHGAP19 ARHGAP22 ARHGAP9 SRGAP1 ARHGAP26 GMIP AP1G1 SEH1L CHN1 ARHGAP27 ST8SIA5 ABCA7 SRGAP3 ARHGAP21 ARHGAP15 ATP6AP1 ARHGAP24 ARHGAP17 IGLV1-50 ARHGAP5 RHOU NUP85 COPG2 TMED10
COPZ2 ARHGAP4 HAL PIK3R1 RAB3C PIK3R2 HAO1 HAO2 SUPT20H BATF2 MAFG HBA1 AP1B1 CST3 ARHGAP10 MIDN AP1AR ARL2 STARD8 CHN2 TMED2 COPZ1 HIP1 SLC35F1 NAV2
SYTL1 GAK KCNK3 PRDM11 EPN1 SCYL1 ZP3 ZP2 SEC24A NOC2L KCNB1 AAK1 SEC31B ARCN1 ST8SIA6 SEC23A GPR15 CSTA RACGAP1 PRB3 ZPBP ZNRF2 ADAR SLC30A3 KIF13A
UTY PACSIN3 NUP133 LMAN2 ZNRF1 SNX33 TSPAN7 NCDN NMT1 MTBP PI4KA MIA2 SLC2A8 SYNRG SYPL1 SV2A RAB3B KRT32 SLC6A4 SCNN1G AZIN1 AZU1 KRT35 WIPI2 ARHGAP18
SLC2A12 RB1CC1 ACBD5 CAPN8 TBC1D10B ABCB11 SLC9B2 BET1 SLC32A1 SSR1 DRD3 GRK4 TMEM190 ATG14 AQP6 CALCRL SBF2 ATP6V0E1 PIK3R4 SIGLEC7 SPACA4 PROC SYN3 DAB2 BCL2A1
IZUMO1 ZAN RAMP2 ANXA3 CORO1A STARD4 SLC48A1 LAMTOR3 EN1 PLD2 OCA2 PSMD8 LDLRAP1 DHX36 ZG16B CDC16 MAP1LC3C HYAL4 ATG4A TEKT3 RAB27B SCCPDH SH3GLB1 PDE4C PLCB1
TNNT2 SLC18A3 ZPBP2 SNAPIN PUS3 RGS19 GOSR2 RACK1 KPNA4 ADORA2B MAFF SNX9 AP2S1 SYK LAMTOR1 WDR36 RAB5B DNAJA2 FGR ICA1 GCM2 VWF C4BPA ZNF77 RAB12
DPEP3 DPEP2 SLC30A10 STX1B PDCD6IP GABARAPL2 CHGB PCSK2 COPG1 TEX101 RIPK4 SPINK2 STARD6 GALNT3 PLA2G4D GAPVD1 CDK20 RCVRN TNNI3 BRI3BP CD207 MRPL47 LAMTOR5 GIPC1 ANKLE2
CTSH C4B DNAJC11 RAB26 ALDOC PENK MBOAT2 CERS2 MAP1LC3A STARD3NL ANXA11 ALDOB UVRAG RASGRP3 ALOX5AP NECAP1 TEKT1 SSX2IP SYNJ1 TLR2 AP1M1 C19orf48P UGT2B28 AP3B1 NUP37
CDS2 ARAP1 RBBP7 HELB SEC16B STK16 RHEB TXNDC17 PAM KLC2 MTARC1 TOMM70 DPY19L3 LY9 ODAPH GPAT2 CDK13 ST8SIA4 MPG SLC6A1 FLNB DDX56 ULBP2 INPP5B RTN1
MTCH1 SCAMP2 PEX5L ATP6V1G1 ZFYVE26 GGPS1 SLC27A2 RDH5 ARHGAP1 MIA3 KRT75 PPP2R5E RAB33B DHCR7 MTMR2 PDGFB PIP5K1C MAN2A2 BOLL MTARC2 TBC1D5 SCG2 GUCY2D MAF B4GALNT2
TEX2 RAP1A SEC16A TP53INP2 SLC7A14 QTRT2 KRT31 TPPP MNT UNC50 SCYL2 HCK ADRB2 SCARF1 SNX16 TBC1D10A CPD MREG GGA2 POU2F3 RNF43 SMR3B RAB13 SLC30A8 RAB20
SRPX MYO18A FAM220A ARRB1 FYCO1 STYX KLB MAN2B1 UBE2D2 CLINT1 DBN1 HTR6 YARS2 IGSF9

Gene list: organelle membrane
A membrane that is one of the two lipid bilayers of an organelle envelope or the outermost membrane of single membrane bound organelle. (Gene Ontology, GO_0031090)
